Gene list: response to oxygen radical (GO:0000305)
Species: Caenorhabditis elegans
Database: WormEnrichr library GO Biological Process GeneRIF
Set type: genes linked to the term through PubMed papers that mention both

Genes (21):
xrep-4, hlh-30, spg-7, miro-1, memo-1, ire-1, tald-1, glit-1, wdr-23, bli-3, skn-1, efk-1, skr-1, alh-6, hif-1, cps-6, crt-1, glb-5, elt-3, fmo-2, brap-2
